# Golgi to plasma membrane protein transport (GO:0043001)

Organism: Caenorhabditis elegans
Source: WormEnrichr library GO Biological Process GeneRIF
Set type: genes linked to the term through PubMed papers that mention both

Genes (31):
mtm-9, crp-1, unc-46, rab-10, unc-50, rab-11.1, clic-1, pst-2, unc-16, rab-6.2, uso-1, ric-19, chc-1, rsd-3, ccm-3, mig-14, cccp-1, vps-29, lin-10, vps-52, sec-23, pept-1, unc-108, mtm-6, bar-1,
rei-1, srp-2, maa-1, rme-8, eat-17, pst-1
